Transcription factor: TBX3 (T-box transcription factor 3)
Organism: Homo sapiens
Source: TFLink, small- and large-scale evidence

Targets (708):
LUC7L2 SECISBP2L SLC45A4 RPL17 ITGB5 PPP1R10 PLD3 PWWP2A WDR75 WSB2 SSR3 SKA3 MYL12B DYNLT4 LRRC27 DGKE GID4 POLRMT SPATA2L RPL38 BBS9 UBALD2 ZNF84 ZFP91-CNTF TMEM248
MYO9B CCT5 CKAP5 JMJD1C DNAAF3 OGA TAOK1 PTGES3 TLCD3B EMC2 PNISR SPRING MAP7 RAB10 GPBP1 EIF2B4 TMEM65 GLTPD2 ATAD3A NANP TTC32 ARSB BBOX1 RBX1 UQCRC2
CALM3 SHFL DAGLB DNAJC16 MEMO1 C12orf60 PIWIL2 DNAJB5 ID2 PKD1L2 NRP1 POLG CNOT7 SLC35A5 TARS2 NKD1 CEP104 PIGL FUT5 SLPI C17orf67 RC3H2 SLC7A6 LIMK2 HNRNPA2B1
PPP2R5A RBM3 OBSL1 TRA2B KDM4A HEG1 NEMP1 GLS2 CSNK1G1 ARRDC4 POLR2L CDKN1A MTF2 UGP2 CLCN3 ENC1 RCL1 UNC93A EFL1 EML2 VPS33A PRMT5 CCN2 NXN TNFAIP3
CIDEC AP1AR MAIP1 VPS13B TIMMDC1 EVI5L APLF POR ITFG2 CDCA2 TRAPPC4 RNF6 PDE7A H3C1 TLL2 DOLPP1 RPL27 SAMD4B TNS1 PTCH1 SWAP70 CPD LYRM7 CSNK1A1 PLEKHG2
NFIC RNFT2 FMC1 ASGR2 CFAP20 SPRY1 LPXN CPLX2 RMND5A TRIP4 STN1 HNRNPH2 CCDC59 TOGARAM1 AJUBA ERGIC2 TBC1D25 DRC3 UBE2I PER1 KRTAP3-1 FAF2 KIAA0319L UPF3B CCNT2
CENPA HUWE1 ZNRD2 PTBP1 BTBD19 PPP6R1 TMEM209 GPI MAML1 CCDC146 PLEKHB2 PSMD1 WDR27 ADAM9 CXCL2 TSPAN4 SPIN2B AARS1 SPCS1 CUTA RITA1 ZSCAN26 MRPS18B SMG6 CCDC192
MRPS15 SLC25A26 MEAF6 LMF1 CRB1 SIRT4 DCTN4 TSPAN1 GDF15 HAUS8 ADRA1D GFM1 SYBU PGAP1 PTP4A2 FAM220A ANKRD13A FBXO38 FAM216A MRPL48 SH3RF2 FGF14 DCTN1 CCT6A PCLAF
CFAP68 CNPY2 GATAD2A FZD3 TPM1 PPP2R5C MLLT1 VNN3P GNB2 HSD11B1L PSMD9 EID1 CLEC16A TOM1L2 PPP1R1B HACL1 PIK3R1 TTI2 PICALM HNRNPD FUS ZNF563 SMG7 NBR1 DRC4
WDR11 PIPOX MIXL1 SLC25A32 SMARCAD1 SPTBN4 RPS6KA1 CLDN4 ITPA MAN2C1 WBP11 ERCC1 SLC38A6 INHA TNPO2 NFATC2IP SLC25A28 BLVRB TRIM44 RPL36 RDH12 COPB1 STX6 DOHH NDUFAF5
MANF DFFB GRK6 NAGK LEMD3 SLC9A1 PUS10 BRPF1 DHPS MDH1 CHCHD3 HACL2 FGFR1OP2 LOX LARS1 RBM39 TRAPPC12 PPP1R11 LRRC7 UBE2B CAND1 ITGB3BP HID1 LRP6 CDC20
H4C1 PPP4R3B PXMP2 SLC38A12 RGS5 PUM1 SLC33A2 DAXX SNX17 LMBR1 FOXN3 DCAF6 SORBS2 SON GPN3 GTPBP6 ZC3H6 POLE KLHL28 RASSF5 PFDN4 MEA1 CCDC71L SLC25A36 RPL17-C18orf32
ZNF687 TUBGCP5 EFHB RFC2 SARM1 ERAL1 RRAGC ANKLE2 MMAB SHC4 MCM7 SRSF11 SERPINA11 ALDOA MBL2 TCIRG1 BMF DGAT2 PBX3 PYGL AP3M2 DYRK2 SNX1 CTNNA1 FEM1B
FBXO36 PHF12 UGT2B7 TMEM177 EIF3D CAPRIN1 OLFM1 MAPK14 DAPK3 ZBTB40 SF3A2 GFI1B CHCT1 KIAA1217 RPS25 FTO TBC1D22A EIF2AK4 BDH1 TFPT ATP2B4 YPEL5 GPRC5C CSTF1 UBAP2L
C15orf40 FOXJ3 AHNAK MAT2A FAM227B GLYCTK SDAD1 MICOS13 NUBP1 PDK1 ZDHHC18 GTF2H1 ECD TMEM218 TMEM44 CAB39L VCP DDX19B RPL22 ARF3 ARSF KLHDC10 RETREG2 MRPL57 PLEKHJ1
GRB7 HPS5 CALM2 SRI LTV1 ZNF419 ERCC5 RBM47 CCT8 SCAP MIX23 EIF4B ZFP91 TRIB1 STK32C CCDC66 ENKUR NUP50 G3BP2 ARSK KANSL3 PGK1 NME6 VPS37A NDC1
RAB7A ABHD2 FEM1A PHF5A TTC39C MRTFB DCUN1D4 PDE12 RUVBL1 CDKN2A DTWD1 CAPZA2 SLC25A25 CLPTM1 AP4M1 RAD9A RASGRP3 PER2 FAAP20 CUX1 EPB41L4B TTC27 RAB3GAP2 N4BP1 BRWD1
WASHC2A HMGCS1 HMGCR TMC8 CFDP1 PIM1 SLC33A1 RASGRF1 DNLZ ABHD16A ID1 HEMK2 UBE2Q1 KLHDC3 RFX5 HSP90B1 HSD17B12 CFAP74 RSPRY1 NSUN3 RPS26 LRIG1 CYCS AK2 TBX3
GOLGA8A CACYBP C19orf47 USF3 TMEM170A IFNAR1 SOX8 PRRC2A KLHDC9 ANKS4B MPC2 EFTUD2 L3HYPDH ARID2 NKTR DVL2 OSBP PRDX1 PAXBP1 PRPF31 NAB2 DHTKD1 RPS14 SH3YL1 ZNF277
RAD1 SYT7 RAB5A CS ATPAF2 EXOC3L4 DICER1 AURKA ISLR2 MARCHF8 ZNF473 TMEM72 SKIC3 FAM3D FBXO48 SNX16 SLC22A11 DHFR2 FAM149B1 KCTD9 RRAS2 H2BC4 MBD5 CNPPD1 EXOSC3
TRIM47 MET C6orf120 NDUFAF7 LCMT2 MPV17L2 TBL1X TAF1D WDPCP HECTD1 NCOA2 GCFC2 RBM23 CEBPZ PSPH IDH3G RIN1 C2 USP1 TRABD2A ZW10 USP36 SLC29A1 CASP9 CYP51A1
PCK1 LCAT PMPCB BABAM2 C19orf48P ATP9B ZNF516 CD68 ATP10B AURKB TCFL5 SLC35D1 HSPBP1 MAST4 GABARAP TBX2 FAM185A ELAC2 PRXL2A SORT1 RBSN ANKRD1 C7orf57 HAL GTF2B
ABCD3 LIN54 DNAAF19 SP5 CHN2 CBX3 RPGRIP1L ADGRL1 ACO2 RBKS SEC22C CLK4 P4HB EHMT1 ATG3 OSBPL6 SSUH2 TPP1 DARS1 ALG1L1P CDV3 UBB DOCK4 CDK12 FKSG59
KPNB1 ORC4 ETS2 DHODH TIPARP LRRC40 LTBP1 FCSK SRRT FDXACB1 SUFU IGF1R WDR37 CALM1 SETDB2 MLLT10 ARHGEF37 UBE2V2 EIF4A2 RAB5IF LAMP1 ARHGAP5 TFRC PIP4P1 AP5Z1
ZNF827 MVK TTC28 STIP1 WDR62 GOLM2 RAP2B STK40 SSR4 PPM1H RPL34 ILF3 CRY2 LGR4 IRS1 STYX HEXA TBC1D19 THAP8 ZNF292 NR1D1 ACSL6 ACYP2 LSM8 TTC3
PSME3IP1 RNF138 PDPR NUDCD3 PPP5D1P MAPRE2 TAF1 BTD SF3B1 NHP2 UBC RNASEH2B USP32 CRIPTO TYW5 SEMA4C BUB1 C9orf72 RNF10 AKAP1 RPS11 SETDB1 INTS13 ANXA2 METTL25
NANOS1 RGN F11R TASOR2 ESF1 GPHN BAG6 FAM222B RBL1 TRIP12 WASHC2C BMAL1 FCHO2 AXIN2 CDK4 FAM187A INTS6 VRK3 NAT9 SRCAP MIEF2 ATPSCKMT MAPDA CDKL3 CCAR2
KAT5 CENPU PROKR1 TDRKH NUF2 VIRMA NR2F1 PRKCI TCF3 LRRC49 CMC2 GLA DCAF13 MEF2C PLK3 ANAPC5 PRSS48 FABP1 TSC1 VRK1 MATN1 LTAP1 SLC39A11 EFNA1 PHKA2
P4HA2 DAPK2 BANP EIF4EBP3 ZSCAN2 RFX1 NDUFS7 ERBB2
